microRNA set: mir-379
Species: Rattus norvegicus
Database: miEAA, miRBase Family precursor

microRNAs (4):
rno-mir-379, rno-mir-380, rno-mir-411, rno-mir-758
